Organism: Homo sapiens
Source: Enrichr library Rummagene kinases
Set type: gene sets mined from supplementary tables of open-access papers
Resource: https://rummagene.com/

Genes (418):
TNC, HSPA8, S100A13, RPL34, MT-ND2, CFH, CALU, RPS9, CCND2, NRGN, LRRC17, GADD45G, RPL27A, PRMT1, YWHAZ, RPL9, CRYAB, PKM, SLIT3, MYL11, TMEM59L, KCNAB1, CPE, COL6A2, ASPH,
ZEB2, FBXO32, CLIC4, RPS27, GADD45A, LPP, KCNMB1, COMT, RPL3, RPS10, CCDC3, PINK1, CEP164, CCN1, RPLP0, RPL26L1, CD151, HSPB6, DYNLT1, CNN1, RPL24, SNRPB, TULP4, UTRN, MYOZ1,
CCN2, CFLAR, OSTN, PPP1R15A, ACTA2, TIPARP, RTN1, HBD, RPL22, CFL2, KANK1, PDIA3, SLC22A3, IER5, S100A11, RPS16, OLFML3, RPL13, ALKBH7, JUN, NR2F2, CFD, NUCB1, PHIP, RPS5,
RPL39, PHLDA2, SRSF5, HBA2, ZFAND5, ARID5B, GABARAPL1, CRLF1, FRMD4B, COX4I2, RHOB, MT1X, RPL30, PTGDS, CPQ, AQP1, ATP6AP2, MT-ND4, FAM107B, DDIT4, MINDY2, PLN, COL18A1, SF1, WSB1,
RERGL, FOSB, RPL18, MT-ATP6, RPL36, CD81, FRZB, PGAM2, KLF2, TIMP2, TGM2, BBX, RPL32, WFDC2, LAMB2, STARD4, DDX18, FBXL3, RHEB, CCDC71L, ENTPD1, EEF1D, PTP4A3, RPS11, PSMD9,
DCN, RPL5, SLMAP, ANGPT1, RPL23A, RRAD, FDFT1, ZFP36, SRRM2, PIK3R1, HES1, RGCC, MYL9, ABHD17A, GADD45B, FIBIN, SULF1, CALD1, YPEL3, RPL12, PLPP3, RPSA2, RPL36A, COL4A1, RALY,
RPL14, RPL23, RPL19, HBB, MGP, PCSK7, LGALS3BP, TPT1, PPIC, CPM, NACA, IGFBP6, ECRG4, CSAD, KANK2, MT-CO3, GUCY1A1, FUS, MRPS6, MFGE8, PDLIM7, RPL36AL, EDIL3, RPS4X, HEXIM1,
BTG1, HSPA5, CRELD1, CSRP2, ZFP36L2, GABARAPL3, PPDPF, PSAP, RERG, VIM, EMP2, CDC37L1, RGS7BP, DEPP1, RPS19, RPS25, HBA1, RRAS, RPS3A, FOS, UQCRFS1P1, RPL7, RPL38, DSTN, CITED2,
RPS23, CCPG1, COL4A6, NCAM1, PDK4, S100A4, RPS24, UQCRFS1, KAZN, PFDN5, SORBS2, NINJ1, PTN, LTBP3, CCNL1, EMILIN1, RTN4, GUCY1B1, TUBA1A, SLC44A2, KCNMA1, CYTIP, RPS13, RPL27, ARGLU1,
MYOC, FHL5, TPD52L1, SLC38A1, EEF1B2, RPS21, RPLP0P6, SELENOP, RAB31, MRAP2, IGSF8, RPS12, LZTS2, MFAP4, NT5DC2, SUSD2, SOD3, AOC3, EFEMP2, RPS3, IGFBP5, SLC7A2, PDLIM3, SERPING1, RPL35A,
GLYR1, NPNT, IGFBP7, TMEM47, B2M, PAM, FABP3, ZBTB16, PALLD, SESTD1, CLTB, DPT, NKTR, ERH, DKK3, RPL10A, IER5L, HSPB1, FHL2, RPL21, NME4, AVPR1A, RPS15A, MAFB, TINAGL1,
ADGRA2, PRMT2, ABI3BP, SBDS, SESN3, GLUL, TRDN, MGLL, TSC22D1, ATP2A2, CSRP1, RPL18A, SNRPN, EGR1, SARAF, HSPG2, PGF, GPX3, BEX3, RBM3, COL4A2, PTMA, FAU, HTRA1, NOP53,
MT-CYB, RPS18, NFKBIZ, ST6GALNAC6, PRUNE2, MT2A, JUND, RPS2, ACAN, NLRP1, GRN, COXFA4L2, MIF, ALDH2, FSTL1, TPPP3, RPLP1, ACTG2, UBE2B, SVIL, SLC4A7, TSC22D3, PRKAR2B, GLIPR1, RPS6,
CLU, EZR, RPS8, CEBPD, SCARA3, NFKBIA, TIMP1, CASQ2, LDOC1, RNASEH2C, PPP2R2B, SLX9, TOMM7, RPL37, APOD, C1QTNF1, TPM2, CSNK1A1, SOST, KCNA5, RPS26P11, LBH, AKAP13, TBX3, IGFBP2,
SLC38A2, DHRS7, FBL, HLA-DRA, FILIP1L, POLR2E, DST, JAM3, FHL1, APOE, LY6E, MT-ND3, RPSA, IER2, PCP4, THSD4, FN1, GSTK1, LGALSL, SNURF, RPS29, RRAGA, RPS7, PPP1R14A, MT-CO2,
ISYNA1, GYPC, RPL26, RARRES2, NPTN, ID3, MT-ND1, RPS15, SMTN, SIRAL2, APP, KLF6, MAF1, VASP, CPNE3, RPS28, RPS27A, ACTN1, PCBP2, ITM2B, RPS26, RPL15, FLNA, HNRNPAB, BST2,
FLNC, CST3, SRSF7, RPL7A, JUNB, PLPP1, ACKR3, ISCU, COPZ2, TM2D1, SIGIRR, PDGFA, RPS14, AIF1L, TPT1P8, NEXN, RGS5, FBLN1

Gene list: PMC9314400-41467 2022 31950 MOESM8 ESM.xlsx-Vessel SMC non-DM DEGs-Unnamed 0 DMPK
Study: PMC9314400
